# F36P

Organism: Homo sapiens
Source: Harmonizome dataset CCLE Cell Line Gene Mutation Profiles
Set type: cell line
Association: gene-cell line associations by mutation of gene in cell line
Measurement: gene mutation by hybrid capture sequencing

A immortal human bone marrow-derived cell line cell that has the characteristics: GM-CSF- or IL-3-dependent cell line. Differentiate to erythoid cells with erythropoietin. (Cell Line Ontology, CLO_0051549)

Genes (68):
AAK1, ACOXL, ADAM28, ADGRG4, AKAP6, ASPH, AURKC, CACNB2, CBFA2T3, CDK11B, CEP43, CLTCL1, CTSS, CYP19A1, DGKB, EP300, EPHA6, FLI1, FN1, FOXP1, GLI1, GRIA3, GUCY2C, HNF1A, ILK,
IRS2, ITPR2, KAT6B, KCTD14, KLK7, KMT2A, LDLR, MAML3, MAP3K1, MAP3K14, MAPKBP1, MCL1, MN1, MRTFA, MYLK, MYO18B, NCAM1, NEK10, NPR1, NPRL2, NR1H2, NSD2, PAX3, PDE4DIP, PIK3C2G,
PML, PRKDC, PXN, RAD51, RECQL4, RPS6KA2, RPS6KL1, SMC2, SOX10, STK31, TEC, TLK1, TP53, TTBK1, UBE3B, VEGFC, ZFYVE9, ZNF608
